Organism: Drosophila melanogaster
Source: Alliance of Genome Resources disease annotations
Evidence codes: IEA electronic annotation

Associated genes (1):
- Iyd (Iodotyrosine deiodinase): implicated via orthology, IEA based on IYD (Hsa)

Disease: thyroid dyshormonogenesis 4
A familial thyroid dyshormonogenesis that has material basis in homozygous or compound heterozygous mutation in IYD on chromosome 6q25.1.
Identifier: DOID:0112188
Synonyms: congenital hypothyroidism due to dyshormonogenesis 4; deiodinase deficiency; genetic defect in thyroid hormonogenesis 4; iodotyrosine dehalogenase deficiency; IODOTYROSINE DEIODINATION DEFECT; IYD-related condition
Parent terms: is a autosomal recessive disease; is a familial thyroid dyshormonogenesis
